# negative regulation of ATP biosynthetic process

Organism: Homo sapiens
Source: Gene Ontology annotations
Aspect: biological process
Evidence codes: IMP mutant phenotype

Any process that stops, prevents or reduces the frequency, rate or extent of ATP biosynthetic process.

Genes annotated directly (4):
- PARP1 (poly(ADP-ribose) polymerase 1): involved in, IMP (positively regulates AMP-activated protein kinase activity; part of DNA damage response) PMID:24289924
- MIR675 (microRNA 675): acts upstream of, IMP (occurs in hepatocyte) PMID:31574452
- H19 (H19 imprinted maternally expressed transcript): acts upstream of, IMP (occurs in hepatocyte) PMID:31574452
- PID1 (phosphotyrosine interaction domain containing 1): involved in, IMP PMID:20165904

Further genes annotated to more specific terms (1):
ATP5IF1

Identifier: GO:2001170
Synonyms: negative regulation of ATP anabolism; negative regulation of ATP biosynthesis; negative regulation of ATP formation; negative regulation of ATP synthesis
Parent terms: is a negative regulation of purine nucleotide biosynthetic process; is a negative regulation of ATP metabolic process; is a regulation of ATP biosynthetic process
Regulates: negatively regulates ATP biosynthetic process
Child terms with annotated genes: negative regulation of mitochondrial ATP synthesis coupled proton transport (1)
